# hydroxypyruvate reductase (NADH) activity

Organism: Rattus norvegicus
Source: Gene Ontology annotations
Aspect: molecular function
Evidence codes: IBA biological aspect of ancestor; IDA direct assay; IEA electronic annotation; ISO sequence orthology

Catalysis of the reaction: (R)-glycerate + NAD+ = 3-hydroxypyruvate + NADH + H+.

Genes annotated directly (1):
- Grhpr (glyoxylate and hydroxypyruvate reductase): enables, IDA PMID:2689175; IBA; IEA; ISO

Identifier: GO:0008465
Synonyms: glycerate dehydrogenase (NAD+) activity
Parent terms: is a hydroxypyruvate reductase [NAD(P)H] activity
